CD8 T cells, Liver
Homo sapiens, singleCellBase

Subtypes: Activated CD8 T cells; CD8 cytotoxicity T cells; CD8_c1; CD8_c2; CD8_c3; CD8_c4; CD8_c5; CD8 CCR6; CD8 NR4A1; CD8 GZMK; CD8 XCL1; CD8 CTLA4; CD8 LAG3
Papers: Host-Viral Infection Maps Reveal Signatures of Severe COVID-19 Patients | Tumor Cell Biodiversity Drives Microenvironmental Reprogramming in Liver Cancer | Single cell transcriptomic architecture and intercellular crosstalk of Human intrahepatic cholangiocarcinoma | Identification of FABP5 as an immunometabolic marker in Human hepatocellular carcinoma | Global immune characterization of HBV/HCVrelated hepatocellular carcinoma identifies macrophage and T-cell subsets associated with disease progression
Tissue: Liver

Markers, PMID 32479746 (2):
- TOX2 (TOX high mobility group box family member 2)
- CSF2 (colony stimulating factor 2)

Markers, PMID 32479746 (1):
- CD8A (CD8 subunit alpha)

Markers, PMID 31588021 (5):
CD8A, GZMA, GZMB, GZMH, PRF1

Markers, PMID 32505533 (3):
GZMK, PRF1, IFNgamma

Markers, PMID 32611686 (1):
- FABP5 (fatty acid binding protein 5)

Markers, PMID 33298893 (3):
FGFBP2, GNLY, GZMB

Markers, PMID 33298893 (3):
- KLRB1 (killer cell lectin like receptor B1)
- SLC4A10 (solute carrier family 4 member 10)
- ZBTB16 (zinc finger and BTB domain containing 16)

Markers, PMID 33298893 (3):
- HAVCR2 (hepatitis A virus cellular receptor 2)
- PDCD1 (programmed cell death 1)
- CTLA4 (cytotoxic T-lymphocyte associated protein 4)

Markers, PMID 33298893 (3):
ITGAX, XCL1, XCL2

Markers, PMID 33298893 (3):
CCR7 GPR183 SELL

Markers, PMID 33298893 (5):
HAVCR2, LAG3, TIGIT, CTLA4, PDCD1

Markers, PMID 33357445 (1):
- CCR6 (C-C motif chemokine receptor 6)

Markers, PMID 33357445 (6):
FOSB, JUN, RUNX3, CD69, AP-1, NR4A1

Markers, PMID 33357445 (3):
GZMA, GZMK, NKG7

Markers, PMID 33357445 (6):
GZMB LAG3 GZMA GZMK CTLA4 TIGHT

Markers, PMID 33357445 (5):
CTLA4, HAVCR2, LAG3, PDCD1, TIGIT

Markers, PMID 33357445 (5):
PDCD1 HAVCR2 LAG3 TIGIT CTLA4
